# PET complex

Organism: Drosophila melanogaster
Source: Gene Ontology annotations
Aspect: cellular component
Evidence codes: IBA biological aspect of ancestor

A protein complex that is composed of at least EXD1, TDRD12 and some PIWI protein. The complex is required for MILI slicing-triggered biogenesis and loading of MIWI2 piRNAs.

Genes annotated directly: part of, IBA (4):
BoYb CG11263 fs(1)Yb SoYb

Further genes annotated to more specific terms (3):
rhi, del, cuff

Identifier: GO:1990923
Parent terms: is a protein-containing complex
Child terms with annotated genes: Rhino-Deadlock-Cutoff Complex (3)
